lipoatrophic diabetes mellitus
Drosophila melanogaster, Alliance of Genome Resources disease annotations

A type 2 diabetes mellitus that is characterized by severe insulin resistance and lipodystrophy.

Identifier: DOID:11712
Synonyms: FAMILIAL PARTIAL LIPODYSTROPHY 2; lipoatrophic diabetes
Parent terms: is a lipodystrophy; is a type 2 diabetes mellitus
Evidence codes: IEA electronic annotation

Associated genes (2):
- LamC (Lamin C): implicated via orthology, IEA based on LMNA (Hsa)
- Lam (Lamin): implicated via orthology, IEA based on LMNA (Hsa)
